Organism: Homo sapiens
Source: Enrichr library Rummagene signatures
Set type: gene sets mined from supplementary tables of open-access papers
Resource: https://rummagene.com/

Labelled up (12):
MMP9, CCL5, SERPINE1, CXCL16, ICAM1, SOCS1, NFKBIA, IL7, ITGB2, RASSF5, IL18, NFKBIE

Gene set: PMC3879300-pone.0084292.s005.xlsx-Gene List-Genes Up-Regulated In F3 Olig2 Cells
Study: PMC3879300
